Set: cellular_component (part 2 of 2)
Species: Homo sapiens
Database: Harmonizome dataset COMPARTMENTS Experimental Protein Localization Evidence Scores
Description: The part of a cell or its extracellular environment in which a gene product is located. A gene product may be located in one or more parts of a cell and its location may be as specific as a particular macromolecular complex, that is, a stable, persistent association of macromolecules that function together. (Gene Ontology, GO_0005575)
Set type: cellular component
Association: protein-cellular component associations by integrating evidence from experimental studies
Measurement: association by data aggregation

Genes, continued:
URGCP SMAGP XYLT2 C4orf33 ITPKA PDE5A ITPK1 COMTD1 MXD1 ASL LAMP2 DUT RPRD1A CIAO1 PARP4 TRPM4 TRPM7 TRPM2 PARP1 BCAS4 CD83 CD82 ZBED5 ZBED8 SCAND3
PORCN GALNT11 GALNT18 LIMK1 AFG3L2 KIAA0825 PTBP2 MYG1 PIK3R3 RBKS NCAM1 TICAM1 CGN SLC71A2 REEP4 CECR2 SREK1IP1 ARL6IP6 ARL6IP5 ARL6IP4 FER SEC31A UBOX5 PDGFA SQLE
SPTLC2 SPTLC1 DGAT1 GATAD2B NDUFAF4 SZT2 CHAF1B TIMM50 SYTL5 SYTL4 SYTL3 SYTL2 MTRR IFT38 IL10RB MSL3 DNAJB2 ECD IPPK CIB2 CIB1 CELSR2 LRRC39 MFN1 SVIL
FCAR FLCN THEM6 C4BPB PTPN9 PTPN6 PTPN4 C10orf90 AGBL5 AGBL3 EVI5L PSMA1 SLC7A6OS GUCD1 ENKD1 AGPAT5 AGPAT4 AGPAT2 FOXO3 ANGEL1 OSTF1 UBR3 UBR1 UBR5 UBR4
CCNC CCNH CCNK NCKAP5 NCKAP1 CDC25B CDC25A LRIG2 LRIG1 A1CF CLPTM1L PIAS4 PIF1 SDHA SMG7 SMG6 DLG4 SMG8 GRWD1 SLC66A2 IFNE GMIP CAPZB AHSA2P TOMM5
GLMN GSTO2 GSTO1 TTC33 TTC32 TTC31 SKIC3 TTC36 TTC38 GEMIN8 GEMIN5 KRABD3 MLKL KIF18A KIF18B EIF3J EIF3L EIF3M EIF3A EIF3B NOL11 BARD1 UBTD1 TUBD1 SDSL
DBF4B DNAJB9 DNAJB6 RNF149 RNF141 RNF145 RNF146 NENF PPP1R3B NTAN1 TBXAS1 INPP5B INPP5J MSANTD2 VPS37C HOMEZ CASK ADAM23 ADAM22 CBR3 ANXA5 ANXA4 MEST SASS6 CPT2
PYGB PFAS PMS1 PMS2 OSER1 SLC19A2 SLC19A1 MED12L NXF1 FAF1 PGM1 PGM3 CDC20 LIN54 PPP1R12A PPP1R12B MAP3K21 VPS35 TAS2R42 KCTD3 KCTD6 KCTD4 UPF3A UAP1L1 ZFYVE16
MMP16 MMP10 ZC2HC1A MMACHC TCN2 SCLT1 CPOX ALG14 RIOK3 RIOK1 PFN1 IL32 IL33 HMBOX1 COX14 SAYSD1 ERAP1 RIGI DDX59 DDX52 DDX50 DDX51 DDX55 GATB EGLN1
DNAH6 DNAH5 GPR17 HSD17B10 FAAP100 C17orf75 GNB5 CKAP2L CDCP1 GTF2A1 IL18BP RPE CSTF3 BPTF SOX30 CLNK CDC14B CDC14A GPR174 SS18L2 UCHL3 ZNF404 ZNF407 ZNF408 PRELID1
FAM171B PPP6R2 PPP6R3 PPP6R1 FLNC SETD1A SETD1B SIAE LANCL2 RAB7A LRMDA HNRNPH3 DPH6 DCAF13 DCAF10 DCAF16 PAPSS1 TRMT10C SLC35E1 UROS HMMR RPRD2 KLHL20 KLHL23 PSMD9
POLI GGH CHRDL2 C2CD2L CDC23 SGMS1 PRC1 LMCD1 ZNF641 GTPBP10 AFG2B ZNF394 ZNF395 ZNF397 POPDC3 SPIN4 SPIN3 IFT57 DDAH1 CRELD1 ARL4C GLE1 JAM3 GALNT8 GALNT6
KIF17 NLRP2 PSEN2 WDR26 WDR25 KIF1B ZFP36 ZFP30 PGGHG CRYBG2 LOXL2 LOXL4 SPATC1L LAS1L SLC25A22 SLC25A26 SLC25A24 SLC25A25 COPB2 POGLUT3 ABHD18 CFAP299 HPF1 PSTPIP2 POFUT1
SNX17 SNX16 SNX15 SNX14 SNX11 SNX19 ICAM5 ICAM1 CTDSPL SMTN TMEM87B ZNF619 MAP4K1 MAP4K3 MAP4K5 NRG2 EIF4EBP2 NUMB PSAT1 SLFN5 RBM15B PXK SPINT1 KHK MSRB1
NXN EPSTI1 OTX1 ZFC3H1 STAG2 STAG1 STN1 EEF1B2 BRAP LCA5L NELFB IRX1 CLEC2D IQSEC1 IQSEC2 GPRASP2 APOA1 XPO1 XPO6 XPOT GIT1 GIT2 SPARC DBNDD2 DBNDD1
NFRKB BMERB1 OPHN1 SLIT2 LYPD6 QTRT2 TBL2 PDE8B MANBA DBT ASTE1 MED1 MED4 CCDC90B TCF4 TCF3 PPP5C MDN1 AMPD3 AMPD2 UTP18 TET1 RUSF1 TEDC2 TMEM52B
PRDX6 PRDX5 PITX1 AXIN1 MMRN2 CSTB CD38 ZFR R3HDM1 ACADS SEC16A ACADL SUCO NFE2 ZC2HC1C AMIGO3 FAM199X ADAMTS10 PLCE1 DEF8 GALT GALE ALDH1A3 CD22 EYA4
EYA3 EYA2 MAFK IGFN1 CTIF GPRC5B RHOA KMT5C SMC4 OGFOD1 OGFOD3 ZNF480 ZNF484 ZNF487 TRAF1 TRAF2 TRAF3 TRAF5 TRAF6 ESD METTL16 METTL14 RIOK2 NPR2 TMEM184B
TMEM184C POLR1B POLR1C POLR1D DUS1L POLE2 GRM1 HOXB9 HOXB6 DYRK2 NR2F1 ELL3 ELL2 EIF2S1 EIF2S2 TMEM222 DCTPP1 DHRS7 DHRS4 DHRS1 NABP2 DHRSX TPO SNAI1 OSBPL11
CFAP68 SHKBP1 EN1 ENG FBRS FAM81A SET SUGP2 COL25A1 ELMOD3 FEM1B METTL21A PFKFB2 PPP4R1 TMED10 LTBR MAP3K8 MAP3K9 MAP3K2 MAP3K3 MAP3K1 MAP3K7 MAP3K4 SMCO4 SETD9
SETD2 SETD6 PSRC1 PRSS21 ABRACL FLACC1 SRPRB WAC MAST2 WAS GALK2 FARSB FARSA IL23A TLN2 TLN1 STRN NTMT1 SECISBP2 RNASEL CCDC83 CCDC86 ZNF567 ZNF566 FAM161B
STYXL1 TOP2B TOP2A FGF5 FGF3 FGF2 CMSS1 OLFML2A SDC1 SDC2 SDC4 SGCG SGCB SNRNP70 XYLB DGKZ IDH3G DGKH DGKI DGKD DGKE ZNF169 TXNDC15 TXNDC16 ZNF160
IQCB1 NPL LHX1 VEGFA RHEB EMC8 EMC3 COL2A1 ARID5A AARS2 MEAK7 EXOC2 EXOC3 EXOC1 EXOC6 EXOC8 ANK2 CENPF CENPE SSH1 CENPV CENPU CENPT MIF4GD TRIB2
TRIB3 DHX30 DHX34 DHX37 CABIN1 ZNF768 MYO9B MYO9A EZH1 EZH2 RAVER2 ABCC1 BOLA1 NDUFB5 NDUFB4 STAP1 ANKRD45 ANKRD44 MRRF PHB1 KANSL3 KANSL1 SENP7 FIBCD1 RBM39
MDFI CARD19 ZNF30 SHOC1 SH3GL1 ITPRIPL2 UPP2 CYBRD1 SPAG1 SLC2A10 POFUT4 GAD1 MTHFD2L DNHD1 ARHGEF28 STEAP2 P4HTM DSCAM UBASH3B SPRING1 C12orf43 NOPCHAP1 TDO2 IL18R1 CFAP58
CFAP54 CFAP53 MANF CBL PRDM1 NPDC1 HIC1 RXRA CCNYL1 ABCA7 NBEAL1 HARBI1 EFNB2 ZC4H2 ZNF266 TSNAX VLDLR FTSJ3 FTSJ1 DERL1 DERL2 DERL3 TIMM29 BRME1 FBN2
ZBTB26 MIR3124 GMPPA RAD50 ILRUN RNF38 INTS1 MYL5 XTBD1 NCEH1 MPP1 MPP7 PALS1 MPP4 MYLK PPRC1 FNDC3A FNDC3B CORO2B CORO2A CCDC138 STK33 STK36 PHF5A DNAAF5
CLEC16A PLXNA1 PBDC1 ASNS MAP2K3 MAP2K2 MAP2K1 MAP2K6 MAP2K5 BORA CSNK2A1 KDM5A DEMA1 IFT122 ETV3 ETV7 ETV6 IKZF5 WIZ BRPF3 BRPF1 LUZP6 SPR SPN SP4
ATP2A1 FBXL17 FAM169A SDK1 SDK2 THSD4 RETREG3 RETREG2 RNF114 MTCL1 SPHK1 PRELID2 BEGAIN XPA ATG4C ATG4A HMG20A DPYSL3 TMC7 RSPH1 DENND4C ITGB1BP2 RAC1 PBX4 GARIN1B
GARIN1A UXT CLCN7 CLCN6 DNAJA2 DNAJA3 DNAJA1 DNAJA4 UTRN CYREN MRPL23 MRPL22 RNF130 RAPH1 RNF138 GID4 TSHZ3 GID8 MYO1D MYO1C MYO1B ANAPC13 BCR PGBD2 CTPS2
CEP57 NEMF LGALS3 NMB TRNT1 MYO10 LPGAT1 ILKAP TAX1BP1 ZFAND6 ZFAND5 ZFAND3 ZFAND1 LGTN SLC39A13 SLC39A10 SLC39A14 EIF1AD SMAD4 EVI5 MICAL2 BMP6 MTURN TERF2 RASSF8
RASSF1 RASSF3 RASSF4 CHD3 CHD2 CHD4 CAP1 TTC5 TTC4 TTC3 CAPS CAPG MPG PRDM10 MPL QRSL1 CYRIB RMI1 CORO6 REPIN1 KLHDC8B IL6ST SBF2 DBN1 LMBRD2
PSTK PHPT1 NOVA1 CFAP263 PPP1R7 CAMSAP2 PPP1R2 ACAT2 OR8S1 TPCN2 CMTR2 SLC37A3 CDK19 SLC37A4 CDK12 CDK17 CDK14 BFSP2 BFSP1 FAM216A MMP24 B3GNT5 B3GNT1 TSFM DAAM2
YIF1A MRPS34 TBC1D5 CNOT6L FAXC CSKMT PTK6 PRKAA1 ITGB3BP ATG16L2 DDX23 DDX20 ZNF155 RAB3IP TRUB1 TRUB2 PARD6B MTNAP1 NCBP3 STOML2 STOML1 TIMM8A NT5C NT5E INSYN1
CCDC32 TMEM200C LBX2 GNAL AGFG1 GET3 FST METTL25B PLEKHM3 GPRIN1 SLC44A2 MSI2 MSI1 ENGASE C1D COQ9 C1R COQ3 TPX2 WWC3 GPR107 SMDT1 RNF8 RNF7 RNF5
LRRC69 LRRC63 SIRAL2 SIRAL1 MISP ACTR6 ACTR2 ARRDC1-AS1 RAPGEFL1 KHDRBS2 CBY2 WNT8A HIPK3 HIPK1 LEMD2 LARP1 LARP6 LARP7 CDKN1B CDKN1A TMEM123 SLC35B2 SLC35B4 PELP1 ZC3H7A
S100A3 S100A2 LONRF3 LONRF1 SINHCAF ANKRD11 ADAT1 TUSC2 URB2 SEC24C SEC24B COPZ1 RUVBL2 NUDCD2 NUDCD3 NUDCD1 GMNN ZNF341 ZNF346 NUDT13 NUDT17 NUDT18 NUDT19 STX8 IFI6
STX3 STX2 STX5 STX4 STX7 STX6 RPS3A LGI2 DRG2 LRSAM1 PHYKPL GNPTG TBC1D22A NKTR TMEM143 KIF2C KIF2B ENSA BRCA1 KIF24 KIF23 KIF22 TASOR TASOR2 CCDC38
CCDC34 PDZK1 GTPBP3 TIPIN PLK1 C8orf74 KLHL28 PCGF1 PCGF3 MAGED2 ATP8B2 ATP8B1 STC1 ZBTB38 ZBTB33 ZBTB37 SMC1A TRIM44 TRIM41 NRDC AURKAIP1 PFDN1 PFDN2 PFDN5 MTHFS
DDOST MCOLN1 CCDC144NL RTN4R MON2 HMGN5 HMGN2 EFTUD2 ERLIN1 NUDT16L1 ACT CPSF7 MAD1L1 TTLL5 TTLL4 TTLL9 HYCC1 HYCC2 NOA1 CCNE1 GCC2 TBC1D8B DAB2IP PSME3IP1 TRDN
MCC FERMT1 ZNF354A DNAJB11 SAXO6 MDM2 WDR90 SGO1 BMAL2 CD68 SHCBP1 C14orf39 NOC4L PKN2 CSNK1D ISCU EHBP1L1 GLIS3 DCP1B USP13 SMIM7 UQCC5 SMIM8 SREBF2 SREBF1
OXCT1 ZNF320 MTA3 SLC28A3 GPR183 DIMT1 POLR3GL PARP12 PARP10 PARP11 ZNF451 WSB1 MOGAT3 RPS6KA1 RPS6KA4 RPS6KA5 FTCD GANAB MYL6B SPNS1 ACTL7A HEXD ERMARD CA13 CA11
RAB23 RAB25 RAB26 UBA7 PPP2R3A NQO2 ARRDC2 KIAA0930 RABGAP1L ELK3 ELK1 ELK4 CEP97 TRAF3IP2 C1orf21 PIGP TMEM214 COX10 TMEM218 UQCC6 ALCAM FBXW9 FBXW4 FBXW7 YKT6
TJP2 RHPN2 TUB TOR1A TOR1B CHCHD1 INIP PNKP PNKD KAT5 KAT7 PNRC1 GAPDH RPUSD1 ZFAT ZNF613 ZNF614 SLC3A2 CAMK1D TRMO RDH14 C2orf80 ASPRV1 NALCN ZSCAN25
TDRD5 WDR55 WDR54 MBTPS2 EIF4G3 WDR59 MACIR MFSD6 USP54 USP53 ZNF518B TGFBRAP1 B3GALNT2 TACC2 JDP2 ZNF557 ZNF551 ADRM1 RPL26L1 RPL38 RPL36 RPL34 ATF5 ATF4 ATF3
PLPP2 BUB1B CTTNBP2 PPWD1 MDFIC SNRNP25 ANKS6 SENP8 SENP6 SENP2 SENP1 BHLHE40 GFPT1 ECHDC3 SLC2A13 SARS1 HERPUD1 TRA2A BRMS1L BAAT DNTTIP1 TSC22D2 MYORG CD2BP2 KATNA1
ADAMTSL1 ADAMTSL4 HSBP1L1 CA9 KNSTRN IRS1 CA4 AMD1 FGFR4 FGFR2 DCTD THRSP GCKR UBE2H UBE2K NAA15 NAA10 UBE2F UBE2Z UBE2S UBE2T LIPT2 HDHD2 PDE3A NDUFA8
BIRC5 BIRC3 EIF6 ANKRD16 ANKRD17 ANKRD12 ANKRD10 MEA1 CRY2 SUSD1 KATNIP HAUS7 HAUS2 MYD88 HENMT1 TNFAIP6 TNFAIP3 DTX3L SDCBP LMBR1 ANKRD34C CSE1L MARCKSL1 UNC45A UNC45B
VPS8 ARHGEF11 ARHGEF12 ARHGEF17 ARHGEF18 GPLD1 SLC39A1 SLC39A3 SCAF1 TMEM63B RBM7 RBM3 CAD COA5 COA4 COA6 COA1 ARSF ARSA CA6 UFC1 FBLN7 CYLD ACP7 ZNF184
ZNF181 ZNF180 ZNF189 MOAP1 ZNF236 ZNF235 TRAM2 TGFB1 MTERF3 MTERF4 VAMP4 VAMP7 VAMP8 TGFBI VRK1 VRK2 CRYL1 NR2C2 FAM184A HSPH1 SLC23A3 GIMAP8 MYOM3 FBXO5 FBXO7
FBXO8 MYEF2 DNAJC1 CORO1C WASF2 MIDN HECTD2 LZTFL1 RALGAPA2 KCNMB3 PNCK NPRL3 NPRL2 SIRT2 SIRT1 SIRT7 SIRT5 KDM6A SLC20A1 NAGK PGAP3 MFAP3 MFAP1 OFD1 HBS1L
GYPA GYPC SNAP25 SNAP23 LITAF SNAP29 DIRAS3 SFXN5 SFXN2 SFXN1 CCT3 CCT4 CCT5 STAG3 SWI5 CROT ASPA CIITA ASPN ASPH LDLRAP1 ATN1 LRRC2 TOB1 TNIP2
MAN1B1 LBP LBR ACIN1 TSEN15 SNX3 SNX7 SNX5 ORAI3 FABP7 FABP4 FABP5 FANCD2 NEU3 MED15 MED16 MED18 HMGA1 SLC30A5 SLC30A7 SLC30A6 SLC30A2 EML1 CNN3 CHAC1
XKR9 EIF5B SH3BGRL2 COPRS FNDC7 OLFM2 DRAM2 RPL13A BCL7C BCL7B APEX1 KMT2A CLEC11A RPP38 RO60 TCHHL1 NNT RPP30 FDPS DENND5B DENND5A TNC ARMC6 LRG1 PML
ARMC1 MRM1 MLST8 CEP152 CHGA CEP20 COL8A1 SIGLEC8 NCBP1 NCBP2 PROCA1 NT5DC3 CBLB ZNF44 PNISR LILRB5 PPTC7 NOL8 NOL6 OLIG2 OLIG3 CDC42 YLPM1 PRL C6orf52
DLD NUDT1 NUDT2 COL16A1 LARS1 MEF2B MEF2A LCORL EPHX4 RPLP0 CFAP20 SLC16A2 ARHGAP30 ARHGAP33 ARHGAP39 TAOK3 TTN SLC15A1 SLC15A4 SLBP HIF1A ABCF3 ABCF2 PJA1 PRKAB2
PRKAB1 SIKE1 PAX8 LRCH4 LRCH1 LRCH2 MBD3L1 PDE7B DSG2 ZNF106 RALGAPA1 LRRC37B RCSD1 TMEM266 PEX19 PEX10 CALN1 CBARP C19orf25 PLEKHJ1 CRMP1 RNF41 DCUN1D1 DCUN1D2 DCUN1D3
DCUN1D4 DCUN1D5 IL17RD IL17RA AVEN TES RPS19BP1 ALS2 LRRC57 LRRC58 CCDC149 CCDC148 MT-ATP8 FAM3A OSBPL8 OSBPL9 OSBPL2 OSBPL3 OSBPL7 ERMP1 CCBE1 LMO7 ATPAF2 ATPAF1 LARS2
ZNF75A PSMC1 PSMC3 PSMC4 PSMC5 MARCHF1 CDKN2B WT1 HCCS RIPOR1 ACCS EHHADH FREM2 PID1 ZNF37A GSKIP TIAM2 GFOD2 GFOD1 KATNAL1 ATG10 ATG13 ATG14 FRMD8 VSTM2L
FRMD1 GLCE GSTM2 GSTM3 COLGALT1 RCHY1 CPT1A TPST1 MCM5 DUSP14 DUSP16 DUSP10 MCM9 SQSTM1 EPC2 IFT25 BCS1L CFAP276 DRC2 CCDC61 CCDC62 CCDC68 SH2D5 APLF SLC25A42
SLC25A43 SLC25A45 SLC25A48 OTULINL ANKEF1 PDZD8 UST CABLES2 PACS1 SBNO2 SBNO1 RNF166 ARK2C RNF169 ZBTB40 ZBTB41 ZBTB43 ZBTB44 ZBTB45 ZBTB48 TREX1 FDXR MRPL55 MRPL51 MRPL52
MRPL53 DRC9 IQCE IQCH FDX1 DSTYK NF1 ATXN7 ATXN1 STRIP2 LASP1 MICALL1 PEAR1 MREG EBAG9 EEFSEC SCARB2 NIBAN1 MYBPC1 SPRY4 SLIRP DYNC1H1 CCNB3 TPD52 ARMH1
GBF1 BICC1 DDT LAMC2 LAMC1 RWDD4 PCBD1 RIMBP2 MTSS2 MDH1 PDRG1 EMC10 CASP4 CASP3 CASP9 DOLPP1 AKT1 KRT23 KRT20 KRT24 PNMA1 SRP19 ASPM NCF2 UNC13B
OSGIN2 OSGIN1 RUNDC3A C17orf58 MAP7D3 MAP7D2 MAP7D1 CRACDL IFNAR1 IRAK1 IRAK4 SMARCD1 CEP295 ACVR1C SERPINE1 SOX17 PDLIM4 PDLIM5 MCCC2 ZDHHC1 TNK2 TNK1 ZDHHC5 ZDHHC9 TTC39A
HES6 CAPNS1 CDC123 DYNC2I1 GPR156 GPR158 RPTOR PPFIA3 SLC25A3 KPNB1 RTN2 RTN3 IER5 SLU7 ZNF462 CYB561D2 HUWE1 PKP3 PKP2 PKP1 BUD23 ANTKMT TMT1B EYS MIR4273
ELMO3 MBLAC2 ATXN7L3 ATXN7L2 RAB13 RAB14 RAB1A RAB1B BORCS7 TMEM248 CATSPERQ TMEM245 LSM7 LSM1 DCBLD2 TPBG MYRF MIIP PCDHB4 INSM2 RPAP1 SEC23B NAXE TMTC4 TMTC3
TMTC1 OCEL1 GAL SUV39H2 CPNE3 SCO2 NDST2 ZNF668 ZNF669 GFRA3 ADAMTS15 SLMAP LNX2 IFT74 SNX9 SYDE1 MCEE PDIA6 PDIA5 PDIA4 TSGA10 CCDC190 MUC1 CRB3 TSG101
ATE1 CFAP96 C4orf46 NICOL1 FGL1 FGL2 CXXC5 MAGEA1 HOMER1 FIP1L1 HOMER2 THAP2 THAP3 THAP5 THAP6 THAP7 C3orf52 TRIM11 SCMH1 EPS8L1 EPS8L2 BTK YOD1 CROCC LACC1
TXNDC9 TXNDC2 TENT5A PRMT9 PRMT7 TMEM176A CD207 CX3CL1 UMPS DHDH DHX57 BLOC1S4 NUP50 GCDH PRICKLE1 PRICKLE2 PRICKLE3 PRICKLE4 CCNJL SLC16A14 VEZT HAVCR2 CREBL2 PLIN3 SMAP1
SMAP2 CYTIP TMEM120B THAP10 NEK11 TYW2 FLYWCH2 ANKRD27 ANKRD26 ANKRD24 TRIM33 TRIM35 ADM KALRN JUNB JUND MOCS2 CD276 TANGO6 ATP5MJ ASPDH PTX3 ADISSP N4BP1 N4BP2
HEATR4 HEATR3 HEATR1 FUCA2 IKBKB IKBKE DYRK1A IMPA1 PLAGL2 METRNL SLC46A3 SERPINA10 H1-10 SDR9C7 H1-0 FIGNL1 COBL PNPT1 ALOX12 INPPL1 ALKBH4 COQ8B ADCK5 ADCK2 ADCK1
LMAN1 PRPF39 ZNF207 ZNF205 IDH2 SIK1 SIK3 SIK2 DUS3L QARS RAB9A CUTC ADGRE5 IFITM1 ATP11B COQ10B TRMT61B TRO SLC26A6 POM121C LRRC8D LRRC8A SACK1H BMF NPM3
NEK1 TMEM25 AP5S1 GIP SCCPDH SCGN BNIPL PAICS VWA5B2 VTA1 PUS7L BNIP2 NAB1 AKAP13 AKAP10 SKIDA1 WDR83 WDR89 JAG1 AJUBA USP28 DEPDC1B USP21 USP20 ADAMTS6
CCSER2 ARHGEF3 CDH1 CDH3 CDH4 RFESD C1orf52 C1orf50 PGBD1 ECSIT JTB SUPT6H DOP1A ZNF500 ZNF503 NUAK1 NUAK2 FGD4 FGD1 FGD3 KEAP1 TSLIG1 POLA2 POLA1 FBRSL1
MEGF9 MEGF6 ARK2N ZBTB5 ZBTB4 CARD10 CARD17P GLCCI1 SLC6A3 SLC6A1 SLC6A9 SLC6A8 FMNL2 FMNL3 MAPRE3 MAPRE2 NR1H4 OBI1 MED28 MED21 MED20 MED27 SEPTIN5 SEPTIN7 SEPTIN3
TRIAP1 PARP8 PARP6 PARP2 MPST ALDH7A1 YES1 STAM2 ZCCHC9 ZCCHC2 RENBP ARID3A NECAB2 NECAB1 RAE1 PLEC NELL2 SPOCK1 BTN3A3 ZNF740 ZNF749 YTHDC1 YTHDC2 GCLM GRHL1
GCLC WIPI2 PKDCC NYAP2 ATP6V1D ATP6V1F ATP6V1A DTL ATP6V1H RAP1GDS1 IL11RA RBM11 RBM19 SUCLA2 RELL1 ZNF18 ZNF16 RRN3 NFE2L2 H2BW2 P3H1 ARAP2 STK17B ZC3H11A CYB5R2
CYB5R1 TGFBR3 MLLT10 BCAR1 BCAR3 CD99 CYB5R5 C6orf62 SOX2 SOX4 LURAP1L INHBB RLIG1 MIMS1 MIMS2 OSBPL1A CRTC1 CRTC3 SDHAF3 SDHAF4 SMARCAD1 ARV1 PRTFDC1 CD4 CD9
NUSAP1 PCOLCE2 AACS NR1H3 BAZ1B ABCC8 ABCC9 ABCC4 ABCC3 ZZEF1 PTMS BTN3A1 DNM2 MRPL58 ZNF282 ZNF281 RCOR3 TIMM23 ELF1 ELF2 ELF4 MICOS13 SLFN11 CFL2 SLFN13
PLEKHG2 RNF14 RNF17 RNF10 CAMK1 CAMK4 STK40 TPRN COL4A2 COL4A1 HLCS COX4I1 CCDC117 MCM10 SIX4 SIX1 UQCRC2 UQCRC1 RETSAT GGCT KDM3B EIF2B4 EIF2B5 EIF2B1 MAB21L4
IFT140 LURAP1 TMEM144 TMEM141 RTKN2 FAM32A ZMAT1 ZMAT2 ZMAT5 TARS1 PSMA6 MBNL1 MBNL3 MYCBP HABP4 NDRG1 NDRG2 NDRG3 NDRG4 SRSF5 SRSF4 SRSF1 SRSF3 SRSF9 CISD2
CLNS1A ZNF580 ZNF582 ZNF589 ZER1 FHIP2A SRC ZNF329 SRM EIF2AK1 EIF2AK2 TIMCC SLCO1B3 TIMM17B PIGB PIGG PIGL PIGN PIGO NEMP1 PIGQ PIGR PIGX NTRK2 NTRK3
SAP18 ATG2A NHP2 TPRKB MIR1273D TMA7 TALDO1 CRY1 MLH1 WEE2 AKAP5 AKAP7 EIF2A CETN3 PCLO UCK1 PHRF1 FSIP1 DNAJC5 DNAJC6 DNAJC7 DNAJC3 SORT1 SPAG16 SPAG17
CDK5RAP2 PMPCA NEO1 ATP6V1B2 P2RY2 GUK1 MTCL3 TCP11L1 TCP11L2 ANGPT4 TAOK1 TAOK2 SLC22A14 NSMCE1 SERGEF ARHGDIB TOP1MT TANC1 CES1 CES2 SAC3D1 RAET1E ERBB3 SMPDL3B SELENOS
SMPDL3A TRANK1 PKNOX1 PKNOX2 MED13L VPS45 VPS41 BCAP29 GMEB2 RRP36 SZRD1 PPP1R15A BLMH KLF17 GBE1 NDUFS2 NDUFS3 NDUFS4 NDUFS8 ZRANB1 ATP9A CLTC PCOLCE NKX3-2 PITPNM2
CPNE5 DNMT3B SNRPC ZDHHC17 ZDHHC16 ZDHHC13 NCAN ESPL1 DDX49 ZNF174 ZNF175 DDX43 PTER DDX47 DDX46 PTEN ELAVL1 LSM14B SPSB3 HINT2 HINT3 ATP13A1 PLEKHO2 E2F4 ZDBF2
SNORA25 IZUMO4 CTBS ARFGAP3 RMC1 IFI27L2 ZNF436 RALGDS TM6SF1 ACTL8 TXLNA FEZ1 FEZ2 IL12RB2 ATP6AP1 ATP6AP2 ACOT8 ACOT9 ACOT7 RBBP9 RBBP8 RBM34 RBBP5 RBBP4 NARS1
GSPT2 GSPT1 MIER2 TENT4A TENT4B LRBA TOLLIP PPP2R5C LCMT1 HYI MPRIP THUMPD1 THUMPD3 CHORDC1 PXDNL AFDN MLLT1 MLLT3 SYNJ1 PCDHA1 IL15RA LYRM7 OAS1 UBAP2 CDC6
CDC7 DDX60L TMEM98 TMEM97 PEX1 PEX3 PEX5 PEX6 GNAI2 ACHE POMK RPS11 PLCXD2 TSSC4 EIPR1 RRAGA RRAGC RRAGB PTPRF PTPRC PTPRA DNAAF19 IFT27 IFT22 RNASEH1
DMP1 RC3H2 IFIT2 IFIT1 ZFP28 WDR35 DYNC2I2 EIF4A3 EIF4A2 KCNC4 GIGYF2 TLE1 ABITRAM AUNIP TFPT TFPI CARINH RIMOC1 FAAP20 BRD10 LTBP1 CRAT LRWD1 MBD1 MBD3
REXO2 REXO4 SLC25A17 SLC25A12 CCDC12 ZNF280D STAR COX6B2 STAM CLDN2 CLDN4 IRF3 IRF1 IRF8 SNX20 SNX27 RUNDC1 DDX19A TRIM68 UNG TRIM65 TRIM66 TRIT1 NRF1 LCAT
ARAP1 RDX ACMSD RAB15 NXPE3 DMTF1 GUSB TELO2 TNFRSF14 VIRMA TNFRSF1A HPRT1 CHRD WASL RHOBTB1 INO80E INO80C FAM43A ERBIN CXorf38 CCNG1 CCNG2 GCAT PDE9A DAO
DAP LRP12 BICD2 BBS7 AGL AGK PIK3CA PPP4C ZSWIM6 ZSWIM7 ZSWIM1 ZSWIM8 MAX ERI3 HMCN1 BBLN UTP23 CTH VPS35L ARF1 RAB11FIP3 RAB11FIP5 FAM78A AASS CD47
CD46 FAR2 PAK5 PAK2 PAK3 MFSD2A NUBP2 NUBP1 GAS1 GAS6 SH3PXD2B LYSMD2 CHPF2 LYSMD1 SMARCA2 SMARCA4 FYB1 PSAPL1 UNK CUL9 CUL7 CUL1 CUL2 C11orf24 ICOSLG
ANXA11 MRPL4 MRPL2 MRPL3 MRPL1 MRPL9 RTKN CD79B CBLN3 CERT1 GFUS RPS6KC1 IDO1 CATSPER2 LRRC8C SLF2 CIAPIN1 PA2G4 TMA16 NR1I3 ULBP2 ULBP3 UQCC1 UQCC3 UQCC2
HOXC8 HOXC5 RBMX2 POLR2G POLR2C POLR2B POLR2I VBP1 ITFG2 TMEM234 TMEM231 TMEM230 PEX39 MSX1 SIN3B SUMO1 TMCO6 MIB1 UACA ZIC1 ING5 ING1 SGK1 ACP5 ACP1
TMEM17 ZNF638 PRSS12 MEX3B MEX3C UBLCP1 MTMR4 MTMR3 TACSTD2 FARP2 FARP1 SNAP47 DEPDC1 DEPDC7 DEPDC5 SCYL3 STXBP1 STXBP3 STXBP5 STXBP4 ENY2 HAP1 ICE1 CDK1 CDK5
CDK6 CDK7 CDK9 HAPLN3 SUPT3H PRKCI PRKCD PRKCZ RER1 SGSM2 MUL1 PPIL4 PPIL6 CCDC97 CCDC91 ZNF570 ZNF573 ZNF576 SETDB1 SETDB2 GPATCH8 RPL13 RPL18 PDZK1IP1 PHKA1
FAM162A TOP3A ILK RABEP2 RABEP1 RABEPK FLT3LG SNRK FAM174A RB1CC1 NSF GPR180 CENPC CENPB MCF2L2 GSE1 CGREF1 BRSK1 TLR4 PLEKHA4 PLEKHA6 TFE3 UBXN4 UBXN1 PLEKHA1
TFEC BTBD8 BLTP1 ECI2 ECI1 RTF1 JAZF1 SYVN1 SSBP2 BCL10 ERRFI1 AMZ2 ZNF776 ZNF772 ZNF773 L1CAM SPRTN GZMB MYH11 PPP2R1A LEF1 MTFMT NAA38 ATAD2B PGF
PDE1C DYM IVNS1ABP CBFB CGNL1 EID2 SF3A2 TIFA ZNF25 ZNF24 ZNF20 ZNF22 TMEM268 SH3TC1 BBS10 RNPEP RANBP9 CEMIP2 TSPO ARNT HDGFL3 PODXL CAPRIN2 CCNT2 GAREM1
RUNX2 SLC9A1 SLC9A2 SLC9A3 PLCB1 ESR2 EARS2 TBX3 A2M NAV1 FAS HNRNPA2B1 COG3 COG2 COG4 PCBP2 LZTS2 NHSL1 COP1 TRMT6 TRMT5 TRMT1 SEMA3A SEMA3C DESI2
DESI1 ZNF251 ZNF250 ZNF256 SART3 C1QTNF6 CREB3L4 PLPP6 RARS2 PRR11 PRR14 PRR15 FAAP24 C19orf47 TIMM13 TIMM10 C6orf118 RNF25 RNF26 TAF8 MYOF TMEM41B CNOT1 CNOT6 MYO6
EAPP RASAL1 RASAL2 SLC12A6 SLC12A1 SLC12A8 LRRCC1 CCDC127 CCDC126 CCDC125 CCDC120 ITPRID1 STK24 TCF25 PRR4 KDM4A CRACR2A PSME1 TOPBP1 GRHPR TAGLN2 ZMYND8 NARS2 NUP58 NUP42
GMPS MIS18BP1 NOP16 TIMM21 CDS1 CDS2 CDKN2C S100B THG1L ZNF512B FHIP1A GSS GSN ATP2B1 ATP2B3 ATP2B4 PPME1 CTNNBL1 PTPRN2 HSF2BP AASDHPPT NFATC3 SORL1 POLD1 POLD2
POLD3 DLC1 NUB1 ID2 ID3 ID1 GLI3 ORC5 ORC2 ORC1 DMKN C2CD2 OSGEP BARX2 SH2B3 PLB1 SASH1 ALKBH5 CYB5B ESRP2 CHLSN ZMPSTE24 MRPL37 MRPL34 MRPL38
THOC3 THOC2 THOC7 THOC6 THOC5 RNF103 RECQL5 RECQL4 GTSF1 GON7 NLK NLN PHLDB1 PHLDB3 MTMR11 MTMR10 BBX ELOA CEP57L1 POR ST3GAL3 ST3GAL2 MON1B RBM41 RBM42
RBM45 PPM1F PPM1E PPM1D PPM1B PPM1L CHEK1 GINS1 GINS4 ADPRM ADI1 C9 C3 RMND5A SH3D19 AP3B1 PPP1CB ZYX VSIG10 SANBR HSDL2 SOCS5 SOCS4 SOCS7 SOCS6
ABHD15 ABHD11 PTS ARPC3 ARPC2 ERCC6L2 LAP3 RTL6 HIVEP1 HIVEP2 EOGT STPG1 PGRMC2 PGRMC1 MINAR1 CMAS SAMD12 SAMD10 IGF1R TEX9 POLR1G ARHGAP17 ARHGAP15 ARHGAP10 STARD7
ARHGAP18 IL7R PTRHD1 BCDIN3D TEDC1 HID1 TIMD4 DDX17 ZNF124 VWCE ARFIP1 ARFIP2 TRIP11 TRIP13 DNAL4 DNAL1 ARMC12 CSTF2T MIGA1 MIGA2 GTF2E1 GTF2E2 PLEK2 DRC5 OXLD1
MSH2 MGLL MSH6 COPA LRRC73 PNPLA7 PNPLA4 PNPLA8 RNF144A C21orf91 PHTF2 VCPIP1 PRKRIP1 RBMS3 CCDC102A CCDC102B LSG1 HNRNPLL BRMS1 FOXK2 RFXANK DPY19L3 PIM2 TMEM117 SLC35A5
SLC35A2 ASIC4 ABCB11 RBPMS TOX4 TOX2 FYTTD1 TNPO1 SPA17 METTL1 METTL4 METTL5 METTL6 HCFC2 HCFC1 ASZ1 MINDY1 MINDY2 PDPK1 ZNF688 ZNF687 IL16 NCAPD2 CCDC88C ZNF358
SRGAP1 SRGAP2 DLK1 SMC3 SMC6 RCC1L GRIPAP1 TTC7B GYG1 HNF1B HNF1A ANKRD13D PTK2B MKLN1 PROM1 CNTN1 TXNRD2 TXNRD3 DUSP18 CRYBG1 UNC80 FAM107B IQGAP1 IQGAP2 IQGAP3
ZG16B POU2F3 POU2F1 RNF187 RNF181 RNF180 ZBTB20 ZBTB21 ZBTB25 CST3 SYT17 SYT14 MBIP STRN4 MVB12A COL13A1 AIMP2 CYCS HSH2D GPX1 INTS14 STAC2 TRMT11 ANAPC15 MYC
TRMT1L AFG1L SPC25 SPC24 METAP2 CCDC66 TBC1D8 TBC1D9 MRPS35 TBC1D2 MRPS31 HSPA12B SNUPN FRMD4A FRMD4B LSM12 LSM10 LSM11 PRPF38A ALDH9A1 GATA2 GATA3 CCND1 CCND2 TAF13
LAMA1 LAMA4 TAF1A F3 TRIOBP DYNLRB1 ABR TEP1 TEX261 TEX264 SAMD9L VSIG4 SH3BP2 CYB5D2 MAPK7 BCO2 PAF1 DTD1 AATF LMTK1 GNB1L MFSD8 ABHD14B INTS6L MAP6D1
MAGI1 NGEF GPBP1L1 BST2 ARLN SMTNL2 ZNF267 LY6K OCLN TYW1 SPATA24 RUBCNL HIKESHI CYC1 SCAMP4 TSPAN2 TSPAN6 TSPAN8 TSPAN9 ZNF446 ZNF449 L3MBTL2 SERAC1 RASD2 AP1G1
BUD31 XKR4 FCMR SCP2 HJURP DOK1 DOK4 RAB3D ARMC8 ARMC9 ARMC7 ODAD2 ARMC3 ACTL6A RANGRF HSPA4 CEP83 TTK SFT2D1 DAP3 TMEM192 FOXC1 SHROOM3 SHROOM2 MIOX
MYEOV RPN1 RPN2 ASB3 ASB9 DMAC2 TMEM42 ZNF606 ZNF608 PIRT GCK GPCPD1 SEPHS2 PRELID3B DLST PAXX SNAPIN VASP PAPOLG ZSCAN32 ZSCAN31 WDR62 ASRGL1 SKIC8 CFAP251
TONSL KIF5B IFNGR1 USP48 USP40 USP42 VAT1L RPS7 VDAC3 VDAC2 VDAC1 MCM3AP RPL28 RPL26 RPL21 RPL23 ATG5 ZUP1 MISO1 C3orf38 ACYP1 ACYP2 ACSL4 ACSL5 TRIM38
AP1AR NEDD4 NEURL4 DECR2 DECR1 COMMD9 COMMD2 ZMYM2 ZMYM4 ANO7 ANO1 ANO2 HIP1R CHUK ASH2L RGMB F11R APOBEC3A LPIN3 LPIN1 SLC1A4 SLC1A1 SLC1A3 RSPH4A MCUB
CCNL1 NOMO1 BAZ1A ATRIP GTF2IRD1 TBC1D30 TBC1D32 TRNAU1AP TMEM126A TMEM126B TAF9B SF3B5 SF3B4 CNIH1 RLIM MCRIP1 EDRF1 ADD1 PKD2L2 CWC22 C9orf40 CARNMT1 C9orf43 FMO3 CASZ1
JADE3 JADE2 JADE1 SHQ1 LSM3 KRT86 TSEN2 FAIM STX10 STX17 MOSPD2 MOSPD1 PAN3 DPP8 DPP9 DPP7 HS1BP3 TMIGD1 STMN1 DNAAF1 CEP164 BCAN BCAM CWF19L1 CWF19L2
DUSP8 DUSP6 RBL1 RBL2 HEY1 MTF1 TMLHE SEMA4D SP110 ACTA2 ZNF197 ZNF195 ZNF222 ZNF227 KCNQ5 HOXC11 PLN RTTN OTUD4 HTRA2 UNC5CL PEA15 BNC2 BZW2 CRAMP1
RAD18 LINS1 TNNC1 LDB1 SPRY3 TRPC1 TRPC7 SEC62 HRNR QTGAL TPT1 FAM185A MYH6 MYH7 MYH9 VGLL3 CADM4 VGLL4 CADM1 MARF1 SATB2 CNNM3 CNNM4 PIP5K1C PIP5K1A
PHF12 GPR34 SUGT1 ZC3HAV1 RIPK4 SCEL APLP2 GK5 PTPDC1 NADK PUS10 CTDSPL2 DIP2B AHCYL1 AHCYL2 CAPN7 CAPN6 CAPN5 CAPN2 DLEU1 SEPTIN10 GRAMD2B GRAMD2A ZNF521 ZNF527
ZNF526 ZNF524 ZNF529 C1GALT1 IGFLR1 PIM1 GORAB FKBP5 FKBP7 FKBP2 FKBP8 FKBP9 MAN2C1 PRRC1 LAT TBCE AK7 AK5 ETAA1 RCAN1 RCAN3 PARVA BEND2 BEND3 ARVCF
GRAMD1A YAP1 TUBGCP4 TUBGCP5 KIF13A TGDS HPS4 HPSE ARID1B YIPF1 YIPF3 YIPF2 YIPF4 YIPF6 SPTAN1 LRRC75A YPEL5 MRTFA SAPCD2 EIF4E EIF4B HAT1 RRS1 RPL10A KY
USP4 USP5 KRABD5 ZC3H7B TGIF1 LINGO2 PRPSAP2 NIN MYO5A FAM13B FAM13C SPMAP2 DARS2 STAT4 STAT3 STAT2 BMPR1B MT3 SUCLG2 STPG3 ALDOC TMOD3 ZNF79 ZNF71 ZNF77
ZNF74 LNPK ELFN2 FZR1 BET1L BTBD9 BTBD6 BTBD3 NOM1 NFIB VCAN ACAP3 SELENOT ATRN NFIC SELENOM SELENOK CAVIN1 SELP
